# Cancer stem cell, Undefined

Organism: Homo sapiens
Source: CellMarker 2.0
Tissue: Undefined
Condition: normal

Marker genes (13):
- ABCB1 (ATP binding cassette subfamily B member 1): experiment (PMID 26202045)
- ALCAM (activated leukocyte cell adhesion molecule): reported as CD166; experiment (PMID 20178109)
- ALDH: experiment (PMID 26546046)
- ALDH1A1 (aldehyde dehydrogenase 1 family member A1): reported as ALDH1; experiment (PMID 26202045, 27633248, 28179308)
- BMI1 (BMI1 proto-oncogene, polycomb ring finger): experiment (PMID 21124918)
- CD24 (CD24 molecule): experiment (PMID 20178109)
- CD34 (CD34 molecule): experiment (PMID 21124918)
- CD44 (CD44 molecule (IN blood group)): experiment (PMID 20178109, 21124918, 26278043, 27633248, 28179308)
- FUT4 (fucosyltransferase 4): reported as CD15; experiment (PMID 20178109)
- NANOG (Nanog homeobox): experiment (PMID 23349823)
- POU5F1 (POU class 5 homeobox 1): reported as OCT4; experiment (PMID 20074550, 21124918, 23349823, 26546046)
- PROM1 (prominin 1): reported as CD133; experiment (PMID 20178109, 21124918, 21187924, 25800567, 26515729, 27633248, 28179308)
- SOX2 (SRY-box transcription factor 2): experiment (PMID 23349823)

Papers: Wnt/beta-catenin signaling regulates cancer stem cells in lung cancer A549 cells. Biochemical and biophysical research communications 2010 (PMID 20074550) | Complex display of putative tumor stem cell markers in the NCI60 tumor cell line panel. Stem cells (Dayton, Ohio) 2010 (PMID 20178109) | Non-small cell lung cancer cells expressing CD44 are enriched for stem cell-like properties. PloS one 2010 (PMID 21124918) | Non-invasive in vivo imaging of tumor-associated CD133/prominin. PloS one 2010 (PMID 21187924) | Generation and characterisation of cisplatin-resistant non-small cell lung cancer cell lines displaying a stem-like signature. PloS one 2013 (PMID 23349823) | [Isolation and identification of CD133 positive and negative cells from human lung cancer and screening of the differential genes between the positive and negative cells]. Zhongguo fei ai za zhi = Chinese journal of lung cancer 2015 (PMID 25800567) | Acquisition of cancer stem cell-like properties in non-small cell lung cancer with acquired resistance to afatinib. Cancer science 2015 (PMID 26202045) | Effect of proton and gamma irradiation on human lung carcinoma cells: Gene expression, cell cycle, cell death, epithelial-mesenchymal transition and cancer-stem cell trait as biological end points. Mutation research 2015 (PMID 26278043)
